# CUGACAC

Organism: Homo sapiens
Source: miEAA, miRBase Seed family mature

microRNAs (1):
- hsa-miR-6730-3p
